Set: muscular system
Species: Homo sapiens
Database: Harmonizome dataset TISSUES Curated Tissue Protein Expression Evidence Scores
Description: The bodily system that is composed of skeletal, smooth, and cardiac muscle tissue and functions in movement of the body or of materials through the body, maintenance of posture, and heat production. (BRENDA Tissue and Enzyme Source Ontology, BTO_0001485)
Set type: tissue
Association: protein-tissue associations by integrating evidence from manual literature curation
Measurement: association by literature curation

Genes (1595):
AARS1, AATF, ABCA10, ABCB7, ABCC5, ABCD4, ABCF3, ABHD17A, ABHD17AP1, ABHD8, ABI1, ACADSB, ACAN, ACO2, ACOT12, ACOT8, ACP1, ACSS3, ACTA1, ACTA2, ACTB, ACTC1, ACTN2, ACTR1A, ACTR2,
ACYP2, ADCK2, ADCY5, ADGRE5, ADHFE1, ADSL, AEBP1, AEN, AGER, AGL, AJAP1, AK1, AKAP13, AKR1B1, AKT1, AKT1S1, ALAS1, ALB, ALDH2, ALDH6A1, ALG9, ALKBH1, ALPK2, ALPL, AMOTL1,
AMPD3, ANAPC15, ANGPTL3, ANK1, ANKRD1, ANKRD17, ANKRD2, ANKRD23, ANO5, ANP32A, ANP32B, ANTXR2, ANXA2, ANXA3, ANXA5, AOAH, AOPEP, AP2A1, AP2B1, AP3D1, AP4B1, APCS, APEH, APMAP, APOA1,
APOA2, APOBEC1, APOBEC2, APOBEC3G, APOC2, AQP7, ARG1, ARG2, ARHGAP1, ARHGAP24, ARHGAP29, ARHGAP9, ARHGDIA, ARHGEF1, ARID4B, ARID5B, ARIH2, ARRB2, ARRDC2, ARSJ, ART1, ART3, ASB10, ASB12, ASB5,
ASNS, ASPH, ASS1, ATAD3B, ATF2, ATF3, ATG13, ATOH8, ATP1B4, ATP2A1, ATP2B1, ATP2B2, ATP2B4, ATP5F1C, ATP5MJ, ATP5MK, ATP5PO, ATP6V0B, ATP6V0C, ATP6V1G1, ATP6V1G2, ATP8A1, ATP8B2, ATPAF2, ATRAID,
AURKA, AURKB, B4GALT2, B4GALT4, BAD, BANK1, BANP, BAZ2B, BBS9, BCL2L2, BCL6, BCL7A, BCL7B, BCL7C, BCS1L, BEND5, BEST1, BIN1, BIRC5, BKGD, BLVRA, BMI1, BMP2K, BOD1, BOK,
BOP1, BPIFA1, BPIFB1, BPNT1, BRD8, BROX, BTBD10, BTN3A1, BUD13, BZW1, BZW2, C16orf89, C18orf32, C1QTNF2, C4BPB, C6orf89, C9orf78, CA3, CACNA1C, CACNA1S, CACNB1, CACNG1, CACYBP, CALM1, CALM2,
CALM3, CALML6, CAMK2B, CAMK2D, CAPNS1, CARD9, CASQ1, CASQ2, CAV3, CAVIN4, CBS, CBX8, CCAR1, CCDC106, CCDC137, CCDC28B, CCDC80, CCDC85B, CCL7, CCL8, CCN4, CCN5, CCNB1IP1, CCND3, CCNI,
CCR3, CCT7, CCT8, CD247, CD28, CD36, CD47, CD63, CD7, CD74, CD99L2, CDC123, CDC20, CDC45, CDCA2, CDCA7L, CDH11, CDH15, CDK4, CDK5RAP3, CDKN2D, CEBPB, CECR2, CELF1, CELF2,
CENPL, CEP43, CEP55, CERCAM, CERT1, CFAP20, CFHR1, CFL2, CGRRF1, CHAC1, CHEK1, CHEK2, CHKB, CHMP2A, CHMP3, CHMP6, CHPF, CHRNA1, CHRNA10, CHRNB1, CHRNE, CHRNG, CHST8, CIART, CISD2,
CKS1B, CLCN2, CLCN3, CLCN4, CLCN5, CLCN6, CLCN7, CLDN10, CLMP, CLPP, CLPX, CLTCL1, CMBL, CMPK1, CMSS1, CMTM2, CMYA5, CNBP, CNMD, CNNM3, CNOT1, CNST, COASY, COBL, COG4,
COL19A1, COL2A1, COLQ, COMT, COPS2, COPS4, COPS5, COQ10A, COQ2, COQ3, COQ8A, COX15, COX18, COX4I1, COX6B1, COX7A1, COX7C, CPAP, CPB2, CPZ, CR2, CRACR2A, CRCP, CRHR2, CRLF3,
CRNN, CROCC, CRTAC1, CRYAB, CSF2RA, CSNK1G1, CSNK1G2, CSNK2A1, CSRP3, CST3, CSTF1, CTC1, CTDNEP1, CTNNBL1, CTSC, CTSF, CTSS, CUTC, CXCL13, CXCL16, CXCL6, CXXC5, CYB5D2, CYBRD1, CYP26B1,
CYSTM1, DAG1, DBN1, DBNDD2, DCAF5, DCAF8, DCLRE1C, DCP1A, DDIT3, DDOST, DDR1, DDX19A, DDX21, DDX24, DDX27, DDX39B, DDX49, DDX5, DENND1A, DEPDC1, DES, DFFA, DGCR8, DGKZ, DHDDS,
DHFR2, DHRS4, DHRS7, DHX9, DIABLO, DIDO1, DIP2B, DIS3L, DISP1, DKK1, DLC1, DMD, DMGDH, DMPK, DMTF1, DNAJA3, DNAJB11, DNAJC18, DNAJC2, DNASE1L1, DNASE2, DNMBP, DNTTIP1, DOCK11, DOCK5,
DOCK8, DOK4, DOK5, DPP7, DRAP1, DSTYK, DTNB, DTNBP1, DTX2, DTYMK, DUSP11, DUSP13B, DYNLT1, DYRK1B, DYRK2, DYRK3, DYSF, ECH1, ECM1, EDN3, EED, EEF1D, EEF1G, EFEMP1, EFEMP2,
EFHD2, EFTUD2, EHBP1L1, EHHADH, EHMT2, EI24, EIF1AD, EIF2AK4, EIF3B, EIF3C, EIF3CL, EIF3D, EIF3E, EIF3I, EIF3J, EIF3K, EIF3M, EIF4A2, EIF4E2, EIF4H, EIF5A, EIF6, ELAC1, ELOF1, ELOVL5,
EMC7, EMC8, ENC1, ENO3, ENOX2, ENTPD1, EPS8L1, ERAP2, ESD, ESRRG, ETAA1, ETFA, ETFRF1, EWSR1, EXOC4, EYA4, FAAP20, FABP3, FADS3, FAF2, FAM110A, FAM13A, FAM3C, FAM50A, FASTKD5,
FBF1, FBP2, FBXO32, FBXO38, FBXO40, FBXO44, FCGR3A, FCHO2, FCRLB, FDFT1, FDPS, FEM1A, FEM1C, FGFR4, FGG, FGGY, FHL1, FHL2, FHL3, FILIP1L, FKBP11, FKBP1B, FKBP3, FKBP7, FKBP9,
FLII, FLNB, FLNC, FMO2, FNIP1, FNTA, FOXD4, FOXF1, FOXN3, FOXO1, FOXO3, FOXS1, FRG1, FSCN1, FSD1, FSTL1, FUNDC2, FYCO1, GADD45A, GADD45GIP1, GALNT16, GALNT5, GAMT, GAPDH, GARS1,
GAS2, GATM, GBF1, GCN1, GCSH, GDF15, GGCT, GID8, GINS3, GIPC1, GJA1, GJC2, GLI1, GLUL, GNAO1, GNAS, GNB1, GNL1, GNL2, GOSR2, GOT2, GPAA1, GPATCH1, GPBP1, GPN1,
GPR132, GPR162, GPSM1, GPSM2, GRB10, GRIPAP1, GSTA4, GSTM2, GSTM4, GSTO2, GSTZ1, GTF2F1, GTF2IRD1, GTPBP6, GTPBP8, GTSE1, GYG1, GYS1, H2AZ1, HACD1, HADH, HADHB, HAUS1, HAUS3, HAX1,
HBB, HDGFL2, HDHD2, HDLBP, HECTD1, HECTD3, HELQ, HESX1, HEXIM1, HEXIM2, HEYL, HHATL, HHIP, HHIPL2, HIF1AN, HIGD2A, HINFP, HJV, HK2, HLA-DRB4, HM13, HMGA1, HMGCL, HNRNPA0, HNRNPC,
HNRNPH1, HNRNPK, HNRNPL, HNRNPUL1, HOMER1, HOXA10, HOXB5, HOXB9, HOXC6, HOXC9, HRC, HSBP1, HSF1, HSP90AB1, HSPA1A, HSPA1B, HSPA5, HSPA9, HSPB1, HSPB2, HSPB6, HSPB7, HSPG2, HTATIP2, HTN1,
HTN3, HTT, HYAL2, ICA1, IDH3B, IDI2, IFIT1, IFRD2, IGF2, IGFBP4, IGFBP5, IGFBP6, IGFN1, IKZF5, IL11RA, IL6ST, IMMT, ING3, INHBE, INMT, INO80C, INO80D, INTS4, INVS, IRS1,
IRX3, ITFG1, ITGA11, ITGA7, ITGB1, ITGB1BP2, ITGB2, ITGB3, ITGB6, ITM2C, ITPK1, JAKMIP2, JSRP1, KALRN, KATNB1, KAZALD1, KCNA3, KCNA4, KCNA7, KCNG1, KCNG4, KCNIP2, KCNJ12, KCNMA1, KCNMB1,
KCNN2, KCNN4, KCTD10, KCTD20, KDELR3, KHSRP, KIAA0319L, KIAA1191, KIF26A, KIFC1, KIFC3, KLHL41, KPNA3, KPNA4, KPTN, KRT17, KRTAP4-12, KTN1, KYAT1, KYNU, LAG3, LAMC2, LAPTM4A, LARP6, LCMT1,
LCOR, LDB1, LDB3, LDHB, LEPROT, LHX4, LILRB5, LIMCH1, LIN7C, LINC02691, LLPH, LMAN2, LMAN2L, LMNB2, LMOD2, LMOD3, LRCH3, LRCH4, LRFN3, LRP3, LRP4, LRPPRC, LRRFIP2, LSMEM1, M6PR,
MAD2L1, MAD2L1P1, MAFF, MAFG, MAGED2, MALL, MAMSTR, MANBA, MAP1A, MAP1S, MAP2K2, MAP2K3, MAP2K6, MAP2K7, MAP3K4, MAP4, MAP4K3, MAP7D3, MAPK12, MAPK6, MAPK7, MARCKSL1, MARCO, MARS1, MAT2A,
MB, MBD3, MBNL1, MBOAT7, MBTD1, MCC, MCCC1, MCF2L, MCFD2, MCL1, MCM2, MCM3, MCM8, MCMBP, MCTS1, MDFI, MDM2, MECP2, MED22, MEDAG, MEF2A, MEF2C, MEF2D, MEGF10, MEI1,
MEIS2, MEMO1, MESD, MEST, METTL14, METTL16, MFAP1, MFAP5, MFSD2A, MICU1, MID1IP1, MIDEAS, MIER1, MIF4GD, MIPOL1, MIR1273D, MIR4273, MKLN1, MKRN3, MLF1, MLLT3, MMADHC, MMP1, MMP13, MMP19,
MMP3, MMP9, MOV10, MPC1, MPHOSPH6, MPST, MRPL12, MRPL20, MRPL28, MRPL37, MRPL39, MRPL46, MRPL49, MRPS11, MRPS16, MRPS22, MRPS30, MRPS7, MRRF, MS4A6A, MSC, MSH2, MSH3, MSS51, MSTN,
MTCH1, MTERF3, MTF1, MTFMT, MTG2, MTHFD1L, MTMR6, MTRF1L, MUSTN1, MXRA5, MYBPC1, MYBPC2, MYBPH, MYF5, MYF6, MYH1, MYH10, MYH13, MYH14, MYH2, MYH3, MYH4, MYH7, MYH8, MYL1,
MYL12A, MYL2, MYL3, MYL4, MYL6B, MYLK2, MYLK3, MYO10, MYO18B, MYOD1, MYOG, MYOM1, MYOM2, MYOM3, MYOT, MYOZ2, MYPN, NAAA, NACA, NACA3P, NAE1, NAP1L1, NAP1L4, NARF, NAT9,
NBL1, NBN, NCAM1, NCAPH2, NCF1, NCF1C, NCK1, NCOA1, NCOA7, NDFIP2, NDRG4, NDUFA5, NDUFA6, NDUFA9, NDUFS2, NEBL, NECAB3, NECAP1, NEDD8, NEIL2, NEU3, NEURL2, NEUROD1, NFATC3, NFATC4,
NFIA, NFKB1, NFU1, NFYC, NGDN, NGEF, NGRN, NHP2, NIFK, NKAIN4, NKIRAS2, NMD3, NMNAT1, NMT1, NNT, NOM1, NONO, NOP53, NOS1, NOS2, NPEPPS, NPTX1, NR1D1, NR1H2, NR2C2AP,
NR3C1, NR4A1, NR4A3, NRAP, NRAS, NRP1, NSA2, NSMAF, NSMCE2, NSMCE3, NSUN5P2, NT5C3A, NT5M, NTN5, NTRK1, NUDT1, NUDT6, NUP160, NUS1, OBSCN, OBSL1, OGDH, OLFML3, OLR1, ORM2,
OS9, OSGEPL1, P2RX1, P2RX6, P3H2, P4HA3, P4HB, PABPC1, PACC1, PAF1, PALM2AKAP2, PALMD, PALS1, PAMR1, PANK1, PANK3, PAPLN, PARM1, PARP8, PARS2, PARVB, PATL1, PAXBP1, PCBD1, PCBP2,
PCDHB5, PCGF5, PCIF1, PCMT1, PCMTD1, PCNA, PCOLCE2, PCYT2, PDCD6IP, PDE11A, PDE3A, PDE4DIP, PDE5A, PDE7A, PDHA1, PDHX, PDIA4, PDLIM3, PDRG1, PDZD11, PEAK1, PEDS1, PEDS1-UBE2V1, PEX14, PEX6,
PFKFB3, PFKL, PFKM, PGF, PGM1, PGM2, PGM5, PHB1, PHF10, PHGDH, PHKA1, PHKG1, PHTF2, PHYHD1, PHYKPL, PIAS3, PIK3AP1, PIK3R1, PIP5K1A, PIPOX, PISD, PITX3, PKD1L1-AS1, PKDCC, PKIA,
PKM, PKN1, PLA2G2A, PLA2G4C, PLD1, PLEKHA7, PLEKHO1, PLGLB1, PLGLB2, PLIN3, PLXNA1, PLXNA2, PLXNA3, PLXND1, PMM1, PNOC, POF1B, POLR1F, POLR1H, POLR2C, POLR3B, POLR3GL, POM121, POM121C, POPDC3,
POU5F1, POU6F1, PPA2, PPARGC1A, PPAT, PPDPFL, PPFIA3, PPM1G, PPP1CA, PPP1CB, PPP1CC, PPP1R14A, PPP1R18, PPP1R1C, PPP1R3A, PPP1R8, PPP2CA, PPP2R3C, PPP6R2, PPP6R3, PRADC1, PRDM8, PREX2, PRG4, PRKAA2,
PRKAB1, PRKAG1, PRKAG3, PRKN, PRMT2, PRMT2IP, PROX1, PRPF19, PRPF38B, PRPF40A, PRPS2, PRRC1, PRRT3, PRSS36, PSEN2, PSMA6, PSMB3, PSMB5, PSMC5, PSMD12, PSMD2, PSMD8, PSMD9, PSME1, PSME4,
PSMG1, PSMG2, PTDSS1, PTGS2, PTK2, PTP4A1, PTP4A3, PTPN21, PTPN23, PTPRC, PTPRU, PTTG1IP, PUF60, PUM1, PUM3, PWP1, PWP2, PXDN, PYGM, QPRT, QSOX1, RAB11B, RAB1B, RAB34, RAB35,
RAB9A, RABGGTB, RAD52, RADX, RAI1, RAP1B, RAP1GDS1, RAPGEF3, RAPH1, RAPSN, RARS1, RASEF, RASIP1, RB1CC1, RBM10, RBM14, RBM23, RBM4, RBM42, RBM8A, RBMS1, RBMX, RBMXL1, RCAN3, RCC1,
RCC2, RDH11, REPIN1, REXO2, RFC5, RFX3, RGS1, RGS12, RHBDF2, RHEB, RHOBTB3, RILP, RILPL1, RIPK2, RMC1, RNF114, RNF13, RNF144B, RNF166, RNF185, RNF26, RNF41, RNF8, RNFT2, RNPS1,
RORA, RORC, RP9, RPA2, RPH3AL, RPL13A, RPL14, RPL18A, RPL19, RPL21, RPL3, RPL35, RPL36AL, RPL3L, RPL4, RPL7, RPL9, RPLP0, RPN2, RPP30, RPP38, RPRD1A, RPS13, RPS20, RPS24,
RPS28, RPS3A, RPS4X, RPS6, RPS6KA2, RPS6KA3, RPS6KA4, RPS9, RRAD, RRM2, RTN4, RTRAF, RUNX1T1, RYBP, RYR1, RYR2, RYR3, S100A4, S100A8, SAC3D1, SAMM50, SBF1, SCAMP5, SCARA5, SCARB1,
SCHIP1, SCN1B, SCN4A, SCN7A, SCYL2, SDC2, SDC3, SDHC, SDHD, SEC11A, SEC24C, SEH1L, SEL1L3, SELENBP1, SELENOW, SEMA3B, SEMA4C, SEPHS2, SEPSECS, SEPTIN2, SEPTIN6, SERPINA1, SERPINB3, SERPINB4, SERPINB6,
SERPINF1, SESN2, SETDB1, SF1, SF3B3, SFMBT1, SFPQ, SFRP4, SFXN2, SGCA, SGCB, SGCD, SGCZ, SGF29, SGTA, SH3BGR, SH3D19, SH3GLB1, SH3GLB2, SHC1, SHISA4, SHMT2, SHOX, SHOX2, SIGMAR1,
SIKE1, SIM2, SIX1, SLAMF7, SLC12A9, SLC14A1, SLC15A3, SLC16A12, SLC19A2, SLC22A20P, SLC24A3, SLC25A11, SLC25A22, SLC25A25, SLC25A26, SLC25A3, SLC29A1, SLC2A3, SLC2A4RG, SLC30A9, SLC31A1, SLC35A4, SLC36A4, SLC38A10, SLC39A1,
SLC41A1, SLC44A1, SLC4A4, SLC4A7, SLC66A3, SLC7A2, SLFN11, SLIRP, SLN, SMAD4, SMARCD1, SMG5, SMG9, SMIM20, SMN1, SMN2, SMPDL3A, SMPX, SMTN, SMUG1, SMYD1, SNAP25, SNAP47, SNRPA1, SNTA1,
SNTB1, SNTB2, SNX1, SNX17, SOCS3, SON, SORBS1, SORT1, SP7, SPARC, SPDL1, SPECC1L, SPG21, SPOCK2, SPOCK3, SPPL2A, SPRR3, SPTB, SPTBN1, SRL, SRPK3, SRPRA, SRRM2, SRSF10, SS18,
SS18L1, SSB, SSPN, SSU72, SSX1, SSX2, SSX2B, SSX3, ST14, ST6GALNAC6, STAC3, STAT5A, STBD1, STC1, STC2, STK40, STOML2, STRA6, STRBP, STRN4, STX18, STX3, STX4, STX6, SUCLG1,
SUFU, SUPT5H, SUV39H2, SYDE1, SYMPK, SYNE1, SYNE3, SYNM, SYNPO, SYNPO2, SYPL2, SYTL3, TACC1, TACC2, TADA2A, TADA3, TAFAZZIN, TAP2, TARBP2, TATDN1, TBC1D10A, TBCD, TBX1, TCAIM, TCAP,
TCEA3, TCEAL4, TCF12, TCF25, TCTA, TCTN1, TCTN2, TENT2, TENT5A, TEX2, TFCP2, TFDP1, TGFB1I1, TGIF1, TGIF2, TGM3, TGS1, THBS4, THEM6, THG1L, THRA, THRSP, THUMPD2, TICRR, TIMCC,
TIMD4, TIMM17A, TIMM44, TIMP1, TIMP2, TINAGL1, TIPRL, TJAP1, TJP2, TLN2, TLX3, TM2D3, TM6SF1, TM9SF3, TM9SF4, TMA16, TMED10, TMED2, TMEM101, TMEM115, TMEM119, TMEM121, TMEM131L, TMEM150A, TMEM156,
TMEM187, TMEM230, TMEM254, TMEM259, TMEM52, TMEM62, TMEM91, TMEM98, TMOD4, TMX3, TNFRSF1A, TNKS2, TNMD, TNNC1, TNNC2, TNNI1, TNNI2, TNNI3, TNNT1, TNNT2, TNNT3, TOMM34, TOR3A, TOX2, TP53BP1,
TP53I3, TP63, TPBG, TPD52L1, TPI1, TPM3, TPM4, TPR, TRAPPC12, TRAPPC3, TRDN, TREM1, TRIB3, TRIM44, TRIM5, TRIM55, TRIM62, TRIM63, TRIM7, TRIP10, TRPC4AP, TSNAX, TSPAN3, TSPAN31, TTC19,
TTN, TUBA1A, TUBA8, TUBB, TUBB2B, TUBB4B, TUBGCP3, TUT7, TVP23B, TXLNA, TXLNB, TXN2, UAP1, UBA6, UBE2D1, UBE2J1, UBE4B, UBFD1, UBQLN1, UBR7, UBXN11, UCHL1, UCK2, UCP2, UCP3,
UGP2, UMPS, UNC13D, UROD, USB1, USE1, USO1, USP11, USP45, USP6, UTP11, UTP14A, UTP4, VAMP1, VARS1, VCAN, VDAC1, VEGFB, VGLL2, VIM, VIT, VLDLR, VNN2, VOPP1, VPS37A,
VPS37B, VTA1, WBP11, WDR62, WDR74, WDR81, WDR83, WIZ, WNT5B, WSCD1, XIRP1, XIRP2, XPO4, XPO5, XRCC3, XYLT2, YAF2, YBX3, YIPF1, YIPF2, YIPF7, YME1L1, YTHDF3, YWHAG, YY1AP1,
ZBED8, ZBTB43, ZC3H10, ZC3H14, ZC3H15, ZC3H7A, ZCCHC17, ZCCHC2, ZDHHC6, ZDHHC9, ZFP28, ZFPL1, ZFYVE19, ZFYVE28, ZMYM3, ZNF106, ZNF114, ZNF12, ZNF143, ZNF185, ZNF2, ZNF211, ZNF221, ZNF226, ZNF23,
ZNF385B, ZNF420, ZNF429, ZNF471, ZNF526, ZNF551, ZNF556, ZNF581, ZNF582, ZNF589, ZNF628, ZNF695, ZNF74, ZNF770, ZNF771, ZNF773, ZNRF3, ZSCAN18, ZSCAN20, ZWINT
